Compounds and their targets, DrugCentral
Organism: Bacillus megaterium

kojic acid: Tyrosinase (B2ZB02; pIC50 4.28; unclassified)
